apolipoprotein A-I-mediated signaling pathway
Homo sapiens, Gene Ontology annotations

The series of molecular signals initiated by apolipoprotein A-I binding to its receptor on the surface of a target cell, and ending with the regulation of a downstream cellular process, e.g. transcription.

Identifier: GO:0038027
Synonyms: apolipoprotein A-I-mediated signalling pathway
Parent terms: is a cell surface receptor signaling pathway
Aspect: biological process
Evidence codes: IDA direct assay; IEA electronic annotation; IMP mutant phenotype

Genes annotated directly (6):
- ABCA1 (ATP binding cassette subfamily A member 1): involved in, IEA
- ABCA7 (ATP binding cassette subfamily A member 7): involved in, IDA PMID:14570867
- ITGAV (integrin subunit alpha V): involved in, IMP (occurs in smooth muscle cell) PMID:23726972
- ITGB3 (integrin subunit beta 3): involved in, IMP (occurs in smooth muscle cell) PMID:23726972
- MIR33A (microRNA 33a): involved in, IMP (occurs in macrophage) PMID:20855588
- RHOA (ras homolog family member A): involved in, IMP (occurs in smooth muscle cell) PMID:23726972
